Organism: Mus musculus
Source: MSigDB 2026.2.Mm, GO biological process

Members (12):
Mov10, Cnot8, Ago2, Mir196a-1, Ago3, Cnot7, Mir196a-2, Mir196b, Rbx1, Cnot6, Cul4a, Dcaf12

Gene list: GOBP_MIRNA_MEDIATED_GENE_SILENCING_BY_MRNA_DESTABILIZATION
miRNA-mediated gene silencing by mRNA destabilization
Exact source: GO:0035279
